fatty-acyl-CoA synthase activity
Macaca mulatta, Gene Ontology annotations

Catalysis of the reaction: acetyl-CoA + n malonyl-CoA + 2n NADH + 2n NADPH + 4n H+ = a long-chain acyl-CoA + n CoA + n CO2 + 2n NAD+ + 2n NADP+.

Identifier: GO:0004321
Synonyms: fatty acyl CoA synthase activity
Parent terms: is a acyltransferase activity, transferring groups other than amino-acyl groups
Aspect: molecular function
Evidence codes: IBA biological aspect of ancestor

Genes annotated directly: enables, IBA (5):
ACSM1, ACSM3, ACSM4, ACSM5, LOC696244
